# SUPT5H (SPT5 homolog, DSIF elongation factor subunit)

Organism: Homo sapiens
Source: ChIP-Atlas target genes
Method: ChIP-seq peaks within 1 kb of the transcription start site, averaged over public experiments; at most 1,000 genes are listed

Genes ranked by mean peak score (1000):
ZBTB4, POLR2A, SRSF7, WDR74, NXF1, JPT1, PRDX1, FUS, GADD45B, CDC25C, FAM53C, MYLIP, PABPC1, POLDIP3, POLR3D, H4C12, CSRNP2, HSPA1B, TOB1, DNAJC25-GNG10, DNAJC25, RSRP1, SRSF3, H4C11, IER5,
CALM1, TFRC, BTG1, H4C3, H3-3B, H4C15, H4C14, INTS6, IFRD1, SLC1A5, POLR2J3, AMD1, HNRNPH1, SIRT4, MTRFR, HSP90AB1, OAT, CYCS, VAMP1, SLC7A5, RPLP0, RPL5, HNRNPAB, TRIM25, TRA2B,
UBE2S, KDM4A, SRSF2, MFSD11, SPTAN1, TUBA1C, NASP, POR, ZNFX1, BAIAP2, EIF4G2, SNAI1, C19orf48P, B2M, NAGK, EIF4A3, TMSB10, AFF1, SRSF6, LRPAP1, SLC3A2, CALM2, PNP, HEXIM1, H2AX,
PABPC4, DDX5, RPS27, MKNK2, TUBA1B, FSCN1, NUFIP2, LZTR1, NABP1, EEF2, UBC, RPL3, TTPAL, DNAJB1, TMBIM6, ARL15, GTF2B, ZBTB37, MAT2A, RPS3, TTI2, FDXR, CITED2, USP42, TRIM28,
FOS, ZFAND5, TAF15, HSP90AA1, TAF4, MTHFD2, ATP5F1B, PSMD8, ING1, TNRC6B, RINT1, EIF4A2, RPL12, LRSAM1, HNRNPA2B1, CBX3, EIF4A1, TUBB4B, POLR2C, PITRM1, RPL13A, RBMX, AARS2, TATDN1, NDUFB9,
KIF5B, SOCS1, C12orf57, CALR, THOC3, RPL6, KANSL2, RPS20, WSB1, POLG, RPS12, TAF8, RPLP1, PPIA, GTF2H5, PRRG2, NOSIP, NPM1, H2AZ1, TRAF7, GPHRB, RPL11, CTNNB1, EIF1, SKP1,
H1-10, RNF19B, RBM14-RBM4, RBM14, SRSF5, RPL10A, GPHRA, SOD1, CSKMT, C11orf98, SGF29, ID2, ZNF248, RPL32, INTS5, BTG2, ARL6IP1, TBC1D22A, TGOLN2, DGAT1, DUSP1, DHX9, NKIRAS1, TPI1, RPL15,
EEF1A1, DNAJA1, APTX, ZNF143, TNFSF9, TFAM, SFPQ, ATP5PO, DDX3X, FAM133B, RNF34, RPSA, ATF3, RPL28, SELENOW, RARS1, PARK7, SDC4, PLAG1, CHCHD7, ORC5, THADA, PPP1R15A, SMG5, UBB,
STIP1, SLC25A3, PSAP, IPO7, CCS, CCDC87, RPL38, SEPHS2, UGP2, SLC38A2, RAB11A, IMPDH2, ADCK5, GLUL, FAM43A, STRAP, IER5L, HIF1AN, TAF12, BSG, OAZ1, TM2D1, TUBD1, RPS6KB1, KNTC1,
H3C13, STK17A, TERF1, NOB1, C2orf42, GADD45A, RPS2, RHOB, PTDSS1, MTERF3, EXT1, NHERF1, GLG1, CIRBP, TOB2, UBAP2, LSR, LRRC37A3, RPS10-NUDT3, RPS10, TECR, DPY30, VPS52, RPS18, PMAIP1,
MCL1, H1-2, PPP1R8, ZFAND1, HNRNPC, ZDHHC4, DYNLL1, H2BC18, LRCH4, FBXO24, SNRNP70, DYNLL2, KIAA1191, PRMT5, HAPSTR1, NUDCD1, BUB3, ASH1L, DESI2, ALG6, PRMT9, C1orf74, YWHAG, RPS26, ITFG2,
NOP58, GLS, RPS4X, SACK1D, RELT, NUCLEOLIN, YLPM1, TMEM242, RPS8, MAD2L1BP, ZDHHC7, MARCHF6, UBE2D1, RPL31, HLA-E, INTS2, RBM25, DNAJB4, LUC7L, PKM, MAP3K3, ASCC1, ANAPC16, NARF, PRDX3,
RPS24, ZWILCH, RPL4, CCT7, CKS2, RC3H2, WDR1, RPS3A, ANO10, SOD2, RPL22L1, UQCC2, C1QTNF6, ABHD5, ZNG1E, RPL17-C18orf32, RPL17, BLOC1S2, SLC20A1, JUNB, COMMD1, YWHAQ, NBPF1, RMDN1, LDHA,
DDIT4, RPL37A, CCNL1, IMPA1, HGH1, MICU2, PRPF4, CDC26, GTF2A1, SDCBP2, VCL, RRN3, SAR1A, DRG1, RBM34, TRA2A, HSPA5, PLK2, TMEM183A, ZNF92, SRSF10, USP48, BRD2, DNTTIP2, DBR1,
ADPRS, HEATR5A, TAF2, TMED9, MTF2, BORCS5, LRCH3, SQSTM1, H4C5, CZIB, RPL37, RPL24, TPM3, ATP5MF-PTCD1, ATP5MF, CEBPA, TAF1D, BKGD, DNMT1, RPS15, PPP1R2, NCBP3, S100A13, TUBGCP5, RPL7,
RDH10, ZBED8, PTPN2, XPO5, POLH, H4C1, SLIRP, ALKBH1, APLP2, GOSR2, PRR13, DENR, LOC389831, MAPK14, ZNF18, KPNA2, TOP3B, NANS, RGS2, KHDC4, SMIM12, DCAF8, PGAP2, DNM1L, ATF4,
MKRN2, H3C1, PTPN1, EIF3A, FBXW2, DRC9, SLC30A6, MPI, RPS6, SESN2, NRBF2, MRPL10, LRRC46, TNPO1, SDHAF4, GARIN5A, EMC10, GNAI3, RBM28, SLC15A4, CDK12, RPL26, NTMT1, H2BC26, H2AC25,
HERPUD1, OGDH, RBBP5, DDIT3, BRK1, IPO9, CSE1L, PCNA, RPL35A, TBL2, NOL11, TMX1, RBM12, CPNE1, MRPL17, SCFD1, MED17, RAB22A, ACSL3, BCAS2, PSME3, ZNF546, LMTK2, SIRT1, RPAP2,
GLMN, STARD7, SLC25A33, HMGCL, CLSPN, ICE2, G3BP1, GRB2, UBA52, CRLS1, PRADC1, ZNF286A, KATNBL1, ZNF627, STXBP3, OIP5, NUSAP1, RBM8A, P3H1, NDUFA12, PTCD3, POLR1A, STMP1, RTL10, GNB1L,
RABGEF1, PAXBP1, ZNF398, RPL7A, MED22, NGRN, TENT5C, ZNF425, PCIF1, ATP6V1B2, USP45, TMEM209, PTPN11, SAP18, LSM14A, MED11, TBC1D31, KLF6, ATAD2, C5orf24, RPS16, FER, KCTD7, RAB11FIP1, ASF1B,
MEPCE, H2BC12, H2AC12, NDUFAF1, RPAP3, GAPDH, LIN7C, VASN, ZCWPW1, H3C2, UQCRC1, URGCP, GSTK1, MTMR2, TOMM5, ZNF574, CPT2, RPL23, NOLC1, MANBAL, EIF5, RPS7, CEP85, ZNF148, AKIRIN1,
GINS4, NSRP1, NUP188, DOLK, IER3, RPS14, LRIG2, GNL2, H2BC21, H2AC20, LOC100287896, LIPT2, RNPS1, RPL41, STMN1, SLTM, GNAI2, RIOK1, CAGE1, UBA2, CDK1, ID1, CCT2, BCL2L13, DNAJC9,
PTPA, CRAT, AGK, COQ8A, RND1, WDR47, SRA1, UBE2D4, EMSY, FTH1, POMZP3, ACYP2, BTD, CSDE1, P4HA1, GPN1, CCDC121, SLC16A1, TOR1AIP2, HACL1, SIL1, C8orf76, DYNC1H1, PACSIN2, FAM120B,
RABGGTB, CHURC1-FNTB, CHURC1, SRP68, WDR33, TMEM170A, GLO1, TJAP1, FTL, TMEM14B, BZW2, ANKMY2, AHCTF1, H2AC21, MKLN1, ZNF326, INTS13, FGFR1OP2, TNFRSF10D, UMPS, C16orf95, SDE2, BFAR, TIMM44, RNF114,
MTFMT, AKIRIN2, LUC7L3, XKR9, LACTB2, NUP133, SPECC1L, KLHL27, DALRD3, MAP1S, ZNF23, ETNK1, SDCBP, RNF10, VDAC3, ALG1, MRPS35, RANBP2, H2BC11, H2AC11, MESD, TRUB1, DPH5, RPL27A, MRPS18B,
POLR2D, CFAP36, RPL18A, TARDBP, INO80C, FYRD1, LUC7L2, FOCAD, KCTD13, POLR1F, UBE2V2, FAM149B1, ECD, MAN2C1, PDXDC1, PSMD5, UQCRQ, GDF9, JUN, SGK1, CCT4, ZC3H12A, VMA12, POLDIP2, RPS5,
CFL1, PPIF, RTN3, AZIN1, MTCH2, PRKRA, PJVK, VPS25, PSMA4, BTBD1, PCF11, EIF2S2, SPIDR, NUP214, GCH1, SDHAF3, UAP1, SNRPB, CCT8, MPHOSPH6, YWHAE, IRF1, ZNF622, SP2, RPL13,
SMURF2, MATR3, PTPRA, DENND10, RPL10, RPS29, ALAS1, TSPYL2, SMN2, SMN1, PPM1D, NDUFV3, WTAP, DCPS, ATP6V0C, ATP5MC3, ZCCHC17, SNRNP40, CREBZF, UBTD1, MMS19, ODC1, NAE1, SIKE1, E4F1,
BCLAF1, NGLY1, IGF2R, TIMM17A, SELENOT, SLC39A10, KAT7, HMGB1, TTC4, RETSAT, CLTA, NUDT4, GLCE, DYNLT2, ERMARD, GOSR1, NDRG1, LRPPRC, PDIA3, NBN, CUL7, TMEM9B, PRMT2IP, SLC71A1, BRMS1L,
MARCHF7, TPCN1, DRC10, POLR2K, SF3B4, TTC17, TRAFD1, B4GALT3, KLHL12, DIMT1, NDUFAF6, PDCD6, MRPL53, TGDS, ACTB, GGCX, CDC42, ESYT2, RPL34, TMEM138, CYB561A3, RLF, WDR45B, MAK16, NFKBIZ,
TAF5, STT3B, COQ9, CIAPIN1, TRMT61B, LEMD3, MMAA, TK1, ADH5, GSTP1, CDC5L, MYSM1, ASNSD1, ASDURF, TUFT1, WDR4, MAPKAP1, NDUFAF3, KLHL7, GANAB, ATL2, CSNK1G3, ITCH, IKZF5, ACADSB,
SWI5, GOLGA2, EEF1AKMT2, CNBP, XRCC2, TCTA, RHOA, RLIG1, TTC1, PRDX2, SPTSSA, DENND6A, RPA2, NDEL1, PPRC1, AKAP1, ATXN7L2, SLC35F5, RPL36, EGLN3, ADSL, ABCF1, FBXO31, FAM135A, TAF7,
KPNA5, STN1, ATG4D, LATS1, ADSS2, TSPAN10, NPLOC4, EXOSC2, AQR, PTMA, ZNF124, BLTP3B, MRPL42, PSMD4, RSL1D1, AGL, WBP2, SUB1, MAPK1, ARGLU1, SOX6, C11orf58, TRMT1L, SWT1, SDHC,
RPL9, LIAS, ZNF451, ZNG1C, SRBD1, NFE2L1, WASHC4, TMEM18, RCC1, PITHD1, AMACR, EXOSC6, HSPA8, BECN1, SPTLC1, EXOSC3, SUMF2, HIF1A, CEP78, NEK4, PSMB2, EXOC7, ZC3H6, SPTY2D1, CPSF6,
CHUK, C9orf85, ABHD17B, MYNN, SNRPD1, KLHL11, RPL19, TSNAXIP1, RANBP10, PDCD7, CEBPZ, DBT, PSMC6, DDX19B, MAP2K7, USP53, RPP21, ARF4, H4C2, PFKFB3, USP1, GTF3C6, NUDT15, ZSCAN25, CLASRP,
FBXW11, IMP3, SAFB2, SAFB, ERV3-1-ZNF117, ERV3-1, HNRNPM, BMS1, LYPLAL1, SLC30A5, PPM1G, AARS1, DCP1A, PRPF38B, NUDC, RBBP6, TIMMDC1, COP1, TMEM63B, MRPL14, VPS29, RAD9B, RPL35, RANGAP1, ARPC5L,
TAS1R1, NOL9, APPBP2, THUMPD2, BIRC6, NOL10, TIA1, CEBPB, COPG1, PGBD4, EMC7, EFR3A, CETN3, MED28, ADPGK, R3HCC1, PIGF, CRIPT, GMNN, RIDA, POP1, NCOA5, PMPCA, ENTR1, ZNF195,
MYH9, SAAL1, CCAR1, RIMOC1, FBXO21, SNRNP48, SSBP1, COXFA4, SLC25A16, RABIF, ZNF621, POLR3B, OLA1, SRRT, EEF1AKMT1, PSMD2, DCXR, KCTD5, SNF8, SENP5, ACTN4, YAE1, PRPSAP1, RAB3GAP1, COA6,
PUM1, KRT8, GTF2H3, EIF2B1, MRPS21, H4C4, MRPL39, H4C8, CDC6, DPY19L4, ANKRD54, EIF3L, HEXB, GRPEL1, RPF2, ACBD3, UHMK1, PAPOLG, ATG7, CNOT11, ASH2L, LRRC57, HAUS2, ZNF800, SCAMP2,
ERN1, TTLL12, DBNL, ATOX1, ZAR1L, BRCA2, ZBTB48, IFT22, ZCCHC10, RAB2A, NET1, TAOK1, HNRNPH3, CNNM4, TBC1D7-LOC100130357, TBC1D7, NCEH1, EHD1, ZKSCAN1, PUS7, ARFGEF2, TSG101, CCDC61, AMZ2, PTBP1
